Organism: Bos taurus
Source: Gene Ontology annotations
Aspect: molecular function
Evidence codes: IBA biological aspect of ancestor; IEA electronic annotation; ISS sequence or structural similarity

Genes annotated directly (3):
- SLC7A3 (solute carrier family 7 member 3): enables, IBA
- SLC38A2 (solute carrier family 38 member 2): enables, ISS; IEA
- LOC525820: enables, IBA

Genes annotated directly: enables, IEA (17):
A0AAA9SJV2, A0AAA9TEL7, LOC104968422, LOC112442239, LOC112442378, LOC112442379, LOC112442412, LOC513941, LOC527385, LOC528332, SLC16A2, SLC22A4, SLC38A9, SLC6A13, SLC6A20, SLC6A6, SLC7A1

Genes annotated directly: enables, IBA; IEA (8):
- A0A3Q1NM14
- LOC510904 (uncharacterized LOC510904)
- LOC514552
- LOC617141
- LOC789418
- MGC139164 (uncharacterized LOC509649)
- SLC7A14 (solute carrier family 7 member 14)
- SLC7A4 (solute carrier family 7 member 4)

Further genes annotated to more specific terms (76):
- SLC25A45 (solute carrier family 25 member 45)
- SLC38A1 (solute carrier family 38 member 1)
- LOC506670 (solute carrier family 7 member 13)
- SLC7A10 (solute carrier family 7 member 10)
- SLC38A5 (solute carrier family 38 member 5)
- E1BHC0
- SLC6A8 (solute carrier family 6 member 8)
- GRIA1 (glutamate ionotropic receptor AMPA type subunit 1)
- SLC25A26 (solute carrier family 25 member 26)
- SLC6A1 (solute carrier family 6 member 1)
- SLC25A15 (solute carrier family 25 member 15)
- SLC66A1 (solute carrier family 66 member 1)
- SLC6A5 (solute carrier family 6 member 5)
- SLC25A38 (solute carrier family 25 member 38)
- SLC1A5 (solute carrier family 1 member 5)
- GRIK5 (glutamate ionotropic receptor kainate type subunit 5)
- SLC6A12 (solute carrier family 6 member 12)
- GRIN3A (glutamate ionotropic receptor NMDA type subunit 3A)
- SLC3A1 (solute carrier family 3 member 1)
- SLC38A7 (solute carrier family 38 member 7)
- GRIK3 (glutamate ionotropic receptor kainate type subunit 3)
- SLC7A2 (solute carrier family 7 member 2)
- SLC38A3 (solute carrier family 38 member 3)
- SLC7A9 (solute carrier family 7 member 9)
- SLC7A8 (solute carrier family 7 member 8)
- SLC7A6 (solute carrier family 7 member 6)
- GRIN2C (glutamate ionotropic receptor NMDA type subunit 2C)
- SFXN1 (sideroflexin 1)
- SLC1A4 (solute carrier family 1 member 4)
- GRIN2D (glutamate ionotropic receptor NMDA type subunit 2D)
- TMEM44 (transmembrane protein 44)
- SLC43A2 (solute carrier family 43 member 2)
- SLC36A2 (solute carrier family 36 member 2)
- MGC138914 (uncharacterized LOC512219)
- SLC36A1 (solute carrier family 36 member 1)
- GRIK4 (glutamate ionotropic receptor kainate type subunit 4)
- SLC1A3 (solute carrier family 1 member 3)
- SLC38A6 (solute carrier family 38 member 6)
- SLC47A1 (solute carrier family 47 member 1)
- SLC43A1 (solute carrier family 43 member 1)
- SLC38A10 (solute carrier family 38 member 10)
- SLC25A12 (solute carrier family 25 member 12)
- MFSD12 (major facilitator superfamily domain containing 12)
- GRIA2 (glutamate ionotropic receptor AMPA type subunit 2)
- SLC38A11 (solute carrier family 38 member 11)
- SLC17A6 (solute carrier family 17 member 6)
- GRIN3B (glutamate ionotropic receptor NMDA type subunit 3B)
- SLC1A1 (solute carrier family 1 member 1)
- LOC504861
- SLC7A11 (solute carrier family 7 member 11)
- SLC6A17 (solute carrier family 6 member 17)
- SLC6A19 (solute carrier family 6 member 19)
- SLC6A11 (solute carrier family 6 member 11)
- SLC1A7 (solute carrier family 1 member 7)
- SLC36A4 (solute carrier family 36 member 4)
- SLC32A1 (solute carrier family 32 member 1)
- LOC515755 (solute carrier family 6 (neurotransmitter transporter, glycine), member 9-like)
- GRIA4 (glutamate ionotropic receptor AMPA type subunit 4)
- SLC7A7 (solute carrier family 7 member 7)
- SLC25A13 (solute carrier family 25 member 13)
- SLC6A15 (solute carrier family 6 member 15)
- SLC6A9 (solute carrier family 6 member 9)
- GRID2 (glutamate ionotropic receptor delta type subunit 2)
- SLC25A22 (solute carrier family 25 member 22)
- GRIN2B (glutamate ionotropic receptor NMDA type subunit 2B)
- SLC17A7 (solute carrier family 17 member 7)
- SLC22A2 (solute carrier family 22 member 2)
- SLC15A4 (solute carrier family 15 member 4)
- SLC38A8 (solute carrier family 38 member 8)
- SLC25A29 (solute carrier family 25 member 29)
- CTNS (cystinosin, lysosomal cystine transporter)
- GRIN1 (glutamate ionotropic receptor NMDA type subunit 1)
- SFXN3 (sideroflexin 3)
- GRIN2A (glutamate ionotropic receptor NMDA type subunit 2A)
- UCP2 (uncoupling protein 2)
- GRIA3 (glutamate ionotropic receptor AMPA type subunit 3)

GO term: amino acid transmembrane transporter activity
Enables the transfer of amino acids from one side of a membrane to the other. Amino acids are organic molecules that contain an amino group and a carboxyl group.
Identifier: GO:0015171
Synonyms: amino acid permease activity
Parent terms: is a transmembrane transporter activity
Child terms with annotated genes: glutamate-gated receptor activity (15); amino acid:monoatomic cation symporter activity (21); acidic amino acid transmembrane transporter activity (14); basic amino acid transmembrane transporter activity (18); neutral L-amino acid transmembrane transporter activity (34); L-amino acid transmembrane transporter activity (52); gamma-aminobutyric acid transmembrane transporter activity (8); D-amino acid transmembrane transporter activity (1); arginine:ornithine antiporter activity (1); methionine transmembrane transporter activity (1); amino acid:monoatomic cation antiporter activity (4); S-adenosyl-L-methionine:S-adenosyl-L-homocysteine antiporter activity (1)
